GO term: antibacterial peptide biosynthetic process
Species: Bos taurus
Database: Gene Ontology annotations
Description: The chemical reactions and pathways resulting in the formation of an antibacterial peptide.
Identifier: GO:0002780
Parent terms: is a antimicrobial peptide biosynthetic process; part of antibacterial peptide production
Child terms with annotated genes: biosynthetic process of antibacterial peptides active against Gram-negative bacteria (1)
Aspect: biological process
Evidence codes: IEA electronic annotation

Genes annotated directly (2):
- KLK7 (kallikrein related peptidase 7): involved in, IEA
- KLK5 (kallikrein related peptidase 5): involved in, IEA

Further genes annotated to more specific terms (1):
ELANE
